microRNA set: Nsun3
Species: Mus musculus
Database: miEAA, NPInter mature

microRNAs (1):
- mmu-miR-142a-3p
